Organism: Homo sapiens
Source: Enrichr library Rummagene transcription factors
Set type: gene sets mined from supplementary tables of open-access papers
Resource: https://rummagene.com/

Genes (16):
- AK1 (adenylate kinase 1)
- BBLN (bublin coiled coil protein)
- CDK9 (cyclin dependent kinase 9)
- ENG (endoglin)
- FPGS (folylpolyglutamate synthase)
- LCN2 (lipocalin 2)
- LRSAM1 (leucine rich repeat and sterile alpha motif containing 1)
- NAIF1 (nuclear apoptosis inducing factor 1)
- PIP5KL1 (phosphatidylinositol-4-phosphate 5-kinase like 1)
- PTGES2 (prostaglandin E synthase 2)
- RPL12 (ribosomal protein L12)
- SLC25A25 (solute carrier family 25 member 25)
- ST6GALNAC4 (ST6 N-acetylgalactosaminide alpha-2,6-sialyltransferase 4)
- ST6GALNAC6 (ST6 N-acetylgalactosaminide alpha-2,6-sialyltransferase 6)
- STXBP1 (syntaxin binding protein 1)
- TTC16 (tetratricopeptide repeat domain 16)

Gene list: PMC2742312-1479-7364-3-3-221-S3.PDF-195-ZNF79 ZNF79
Study: PMC2742312
